Mucopolysaccharidosis
Homo sapiens, Enrichr library GeDiPNet 2023

Set type: genes associated with a disease
Resource: http://gedipnet.bicnirrh.res.in/

Genes (14):
- NAGLU (N-acetyl-alpha-glucosaminidase)
- SLC26A11 (solute carrier family 26 member 11)
- IDS (iduronate 2-sulfatase)
- GLB1 (galactosidase beta 1)
- TMPPE (transmembrane protein with metallophosphoesterase domain)
- SLC26A1 (solute carrier family 26 member 1)
- GALNS (galactosamine (N-acetyl)-6-sulfatase)
- GNS (glucosamine (N-acetyl)-6-sulfatase)
- IDUA (alpha-L-iduronidase)
- ARSB (arylsulfatase B)
- HGSNAT (heparan-alpha-glucosaminide N-acetyltransferase)
- TRAPPC2L (trafficking protein particle complex subunit 2L)
- GUSB (glucuronidase beta)
- SGSH (N-sulfoglucosamine sulfohydrolase)
